# P8GY-12H

Organism: Homo sapiens
Source: Enrichr library Enrichr Users Contributed Lists 2020
Set type: gene lists contributed by users
Resource: https://maayanlab.cloud/Enrichr

Genes (64):
- ABCA6 (ATP binding cassette subfamily A member 6)
- ABCA8 (ATP binding cassette subfamily A member 8)
- ALDH3A1 (aldehyde dehydrogenase 3 family member A1)
- AMY1A (amylase alpha 1A)
- AMY1B (amylase alpha 1B)
- AMY1C (amylase alpha 1C)
- AMY2A (amylase alpha 2A)
- AMY2B (amylase alpha 2B)
- ATAD3A (ATPase family AAA domain containing 3A)
- ATAD3B (ATPase family AAA domain containing 3B)
- ATAD3C (ATPase family AAA domain containing 3C)
- B2M (beta-2-microglobulin)
- CAMK1G (calcium/calmodulin dependent protein kinase IG)
- CCR3 (C-C motif chemokine receptor 3)
- CEP152 (centrosomal protein 152)
- CEP290 (centrosomal protein 290)
- CFI (complement factor I)
- CHD6 (chromodomain helicase DNA binding protein 6)
- CHST5 (carbohydrate sulfotransferase 5)
- CHST6 (carbohydrate sulfotransferase 6)
- CP (ceruloplasmin)
- DLX3 (distal-less homeobox 3)
- EGFLAM (EGF like, fibronectin type III and laminin G domains)
- EGR2 (early growth response 2)
- EGR3 (early growth response 3)
- F7 (coagulation factor VII)
- FOS (Fos proto-oncogene, AP-1 transcription factor subunit)
- FOSB (FosB proto-oncogene, AP-1 transcription factor subunit)
- G0S2 (G0/G1 switch 2)
- GLI2 (GLI family zinc finger 2)
- ITGA2B (integrin subunit alpha 2b)
- LAMA3 (laminin subunit alpha 3)
- LAMA4 (laminin subunit alpha 4)
- LIPG (lipase G, endothelial type)
- MMP3 (matrix metallopeptidase 3)
- MYLK (myosin light chain kinase)
- MYOZ3 (myozenin 3)
- NMNAT2 (nicotinamide nucleotide adenylyltransferase 2)
- NNMT (nicotinamide N-methyltransferase)
- NR4A1 (nuclear receptor subfamily 4 group A member 1)
- P2RY6 (pyrimidinergic receptor P2Y6)
- PGC (progastricsin)
- PLEKHH2 (pleckstrin homology, MyTH4 and FERM domain containing H2)
- POLR3E (RNA polymerase III subunit E)
- RALGPS1 (Ral GEF with PH domain and SH3 binding motif 1)
- RGS9 (regulator of G protein signaling 9)
- RNASEL (ribonuclease L)
- SEZ6 (seizure related 6 homolog)
- SF1 (splicing factor 1)
- SLFN5 (schlafen family member 5)
- SLITRK6 (SLIT and NTRK like family member 6)
- SYF2 (SYF2 pre-mRNA splicing factor)
- SYN1 (synapsin I)
- TAL2 (TAL bHLH transcription factor 2)
- TCF23 (transcription factor 23)
- TLN2 (talin 2)
- TMEM132B (transmembrane protein 132B)
- TMEM154 (transmembrane protein 154)
- TMSB4X (thymosin beta 4 X-linked)
- TRIM50 (tripartite motif containing 50)
- TSC22D3 (TSC22 domain family member 3)
- UPK3A (uroplakin 3A)
- VAV3 (vav guanine nucleotide exchange factor 3)
- ZFP41 (ZFP41 zinc finger protein)
